Organism: Homo sapiens
Source: ChEA3 tissue library, lung
Content: genes co-expressed with the factor in samples of this tissue

Co-expressed genes (300):
MCM8 PRPF4 NELFA ZNF791 CTRC TFAP4 RP11-341N2.5 PPATP1 RP11-90H3.1 RP1-209B9.2 ZNF257 RPL31P12 ELMOD1 SMIM31 TTPA CTD-2651B20.5 PRDM7 RNF212 RPL34P31 NUDT17 FAM27D1 SYCE1L FKTN FBXO16 CARM1LP
RPL10P5 RPEP2 RP11-157L3.11 RP11-365F18.3 BBIP1 AF111168.1 AC026248.1 THOC5 OR13Z1P GRIN3B AC093642.5 TRPM1 RP11-1016B18.1 BASP1 ZDHHC4 ZNF525 MTATP6P18 TEX15 ZNF90 RP11-268G12.2 PIGK MS4A10 C1QTNF6 MRPL48 RP11-21I4.2
ZSCAN22 GDPD1 RP11-451H23.2 ZNF826P DBR1 CT45A8 ZNF676 ZNF850 ZNF724 TRHDE AC006130.4 ATF7IP2 PTGES3P5 ZNF560 CT45A9 CEP41 ZNF93 C2orf92 RP11-42I10.3 IGHVII-28-2 RP11-406A20.5 ZNF544 FAM227B RBBP4P6 FNBP1P1
RASL10B TOMM7 CYP4F8 RP11-21I4.4 LLNLF-191E4.2 CTD-2245F17.3 AC006548.26 RP11-121C1.1 C2orf69P4 GS1-466O4.5 XXYAC-YR12DB5.1 RP11-208C17.4 RP1-138A5.2 RP11-162D9.1 MTND5P41 TSEN15P3 HNRNPDLP3 FTH1P9 TOMM22 RP1-73A14.2 AC087651.1 RP11-359P18.6 RP1-60G11.1 USP9YP17 RP11-593P24.4
IGLVI-42 RP5-1021I20.7 CYP2C59P RP11-863N1.4 NDUFB4P7 AC007136.1 TDRD9 RP13-60P5.2 AC027124.3 MTCO1P56 RAB9AP1 RAB9AP3 BNIP3P31 TRAPPC2P4 MTND3P8 USP9YP11 RP11-485B17.12 MTND2P3 BRIP1 RP11-108F14.1 MTND4LP19 TRBV5-2 CYP3A137P UBE2V1P10 RP11-111A24.1
IGLV3-31 RP11-25L5.2 RP11-421B23.2 AP005901.1 MTCO2P32 RP11-736K12.1 AZU1P1 CTB-167G5.6 RP11-358N4.5 RP11-435I10.6 ELOCP4 FAM166AP9 DARS1 ELOCP14 ELOCP7 ELOCP5 RP11-401E14.3 RP11-25D10.1 RP11-541G7.4 RP11-109F19.1 AACSP1 RP11-373F14.1 ARAFP1 RP1-202I21.3 ELOCP13
HLA-DQB3 DLGAP5P1 RP11-434J24.3 CTC-258N23.3 RP11-325K19.6 RPS27AP14 AP000457.2 RP5-824H1.1 BPY2DP PNPLA4P1 RP11-586K12.5 ADPRS AC010086.5 MTND4LP25 RP11-373F14.2 SLC25A1P2 MTND1P1 SS18L2P2 RPS27P18 AC097463.2 RP11-331O9.2 RP11-32B5.4 TSPY16P GNG5P5 AC099799.1
RP11-160K17.1 RP11-483E23.10 CTD-2230M5.1 IGKV2D-36 RP11-1437A8.7 RP11-23E10.7 RP4-655C5.7 AC009491.1 KRTAP19-2 CTD-2526L21.2 RP11-450H5.3 AC017019.1 RP11-441G8.1 TSPY21P RP11-564H18.1 RP13-526J3.1 USP9YP24 RP4-810F7.1 IGHVIII-5-1 TRIAP1P1 RP11-762J3.1 IGHVII-51-2 CH17-184J24.5 AC005042.1 AC006499.9
AC008622.1 AC008641.1 AC011380.1 AC012363.1 AC015818.6 AC016734.1 AC018902.1 AC022210.1 AC026449.1 AC055866.1 AC063956.1 AC063956.2 AC069499.1 AC073130.2 AC104581.1 AC105009.1 AL049872.1 AL135842.1 AL138751.1 AL158839.1 AL356135.1 AP001888.1 CH17-184J24.2 CH17-184J24.3 CH17-184J24.4
CH17-220P3.1 CH17-220P3.2 CH17-220P3.3 CR759815.1 CR847794.1 GU182354.3 GU182354.5 GU182358.3 IGHD1-1 IGHD1-14 IGHD1-20 IGHD1-26 IGHD1-7 IGHD1OR15-1A IGHD1OR15-1B IGHD2-21 IGHD4-11 IGHD4-17 IGHD4-23 IGHD4-4 IGHD4OR15-4A IGHD4OR15-4B IGHD5-12 IGHD5-18 IGHD5-24
IGHD5-5 IGHD5OR15-5A IGHD5OR15-5B IGHD6-13 IGHD6-19 IGHD6-25 IGHD6-6 IGHD7-27 IGHVIII-22-2 NMTRS-TGA3-1 RP1-66C13.2 RP11-1437A8.2 RP11-145M9.2 RP11-147B8.3 RP11-157B13.10 RP11-23E10.5 RP11-324E6.8 RP11-453N3.7 RP11-467N20.8 RP11-468N14.8 RP6-166C19.17 RP6-166C19.18 RP6-166C19.20 RP6-166C19.23 TRBD1
TRDD1 TRDD2 TRDD3 TRIM60P10Y WI2-1043J20.1 IGHVIII-67-3 IGHD2OR15-2A IGHD2OR15-2B RP11-5C23.4 RP11-586K12.7 RP11-1236K1.11 RP11-483E23.12 RP11-536P16.11 KRTAP9-10P IGLVIV-66-1 CTD-3216D2.4 RP11-567B20.1 IGLVVII-41-1 MTCYBP6 AL162426.1 AC092628.3 PLK5 USP9YP22 RP5-1014O16.9 RP11-395E19.5

Transcription factor: ZNF114 (zinc finger protein 114)
